# NR2E3 (nuclear receptor subfamily 2 group E member 3)

Organism: Homo sapiens
Source: ChEA3 tissue library, pancreas
Content: genes co-expressed with the factor in samples of this tissue

Co-expressed genes (300):
TAS2R12P, PFN1P12, C1orf185, RP11-746M1.2, ANXA13, SLC39A2, ETF1P1, CKB, RS1, H1-1, GNRH2, ITLN2, CDH17, RP3-363L9.1, RP11-420K10.1, LCN15, C8orf34, SULT1E1, PPP1R27, RP11-128B16.5, TAF9P3, UNC93B6, MESP2, FMO4, TMEM256P1,
A4GNT, EGFL6, KB-1247B1.1, CTD-2104P17.1, CLRN1, MCRIP2P1, RP11-474L23.3, PPM1J, LY6L, AC090774.2, RP11-3K24.3, KNG1, UPK3A, RP5-1174J21.2, DUSP13B, NUP62CL, RPL37P15, MAGEB3, CALM1P1, FAM9B, DDX3P2, UGT3A2, AC009133.22, RP11-244E17.1, POTED,
RPS3AP30, CRYGFP, PFN1P3, LARP4P, KLHL35, OR10A5, RP11-91P24.1, POTEB, RP11-569G9.7, RP11-133N21.7, KRTAP5-10, PCDH11X, MTND6P9, SPAM1, TUBAP4, RP11-235E17.2, RP11-122L4.2, MRPS21P7, FADS6, RP11-468N14.4, RP11-719K4.7, RP11-69I13.1, NENFP2, MRPS21P8, UBE2Q2P4Y,
UBE2Q2P5Y, MCRIP2P2, COQ10BP2, TMT1B, AC226119.4, RP11-166N6.1, RP3-407E4.2, RP11-157K17.5, RP11-767L7.1, SNRPCP6, AL121657.4, RP1-272E8.2, TSBP1, AL355480.2, RP11-305B6.1, MTND6P2, RP11-333E13.4, SLC25A1P1, KATNBL1P2, XAGE1A, DUXA, PIP5K1P1, MRPS36P4, REEP6, MTND6P24,
SLC7A10, SLC51A, MTND5P20, ANGPT4, OR9K1P, PPP4C, ABCC6P1, KRTAP5-7, OR2W1, KLF17, RP11-11A5.1, RP5-1115A15.2, PRR13P2, RP11-146D12.5, RP11-68D16.1, CTA-331F8.1, NMTRQ-TTG12-1, RP11-85L21.5, MTND1P28, AP000648.6, BX072566.1, CTD-2566J3.2, GPC3, BTNL2, AC099799.1,
ID2, TRBV25OR9-2, RP11-69L16.6, AC011225.1, AC023449.2, RP11-316E14.2, CTD-2037K23.1, H3P26, MTND5P5, PEBP1P3, CTD-2579N5.4, OR2A1, RP11-113C12.4, PGAM1P5, CRYGEP, RPL34P21, SLITRK3, RP11-403D15.1, RP11-708H21.1, URAD, RTL4, AC012501.3, ELOBP3, RP11-552E4.3, RP11-265D20.1,
COX6CP11, HMGB1P36, RP11-303G3.6, MYL6BP1, SPATA8, THAP5P1, RP1-27C22.1, GLYATL2, CT45A8, AMD1P4, MYF6, MPTX1, TAFA3, RPS3AP34, SHBG, RP11-815I9.5, NDUFB2P1, INSYN2A, SQSTM1P1, RP1-57E3.1, RP11-472I20.5, ADH1B, RP11-167P22.4, MARCKSL1P1, OR4F13P,
VENTXP4, PRDX2P1, RP11-458I7.1, RP11-485M7.1, XKR5, ZNF114, RP11-108M11.3, TPTE2P4, RP11-224O19.5, RP11-790I12.3, RP11-347C12.3, RP11-313H3.1, MORN1, RP11-726G23.12, NKPD1, RP4-800M22.2, NAGPA, GOLGA2P8, AP004289.1, NRBF2P5, NF1P7, RP4-743O11.1, RP11-762H8.2, ID3, GTF2IP9,
HMGCS2, RCE1, RP11-393K19.1, GJD4, AC074290.1, CR769776.3, RP11-90P16.1, SPATA21, ZIC3, TMEM116, MYL12BP2, RP11-894J14.5, SLC47A1, SLC6A11, AC114783.1, MTCO3P20, PLAC1, RP11-368M16.3, SLX1B, PRKAB1, LDHAL6A, RP11-23E10.4, RP11-294O2.1, OR7E13P, SRSF10P1,
SMYD4, RP4-593M8.1, PABPC1P5, CDX2, PNPLA1, EIF3EP2, RMDN3, LL22NC03-30E12.10, RP11-268I9.1, LHX5, RP11-211A18.2, GAL3ST3, RP13-210D15.8, RP11-492D6.3, FNDC8, RP11-571F15.3, TRBV24OR9-2, WDR93, PPOX, AC005154.7, ZNF90P3, FRG2C, BNIP3P41, NMRAL1, RP11-480I12.9,
PHB1P6, VN1R46P, HMGB1P14, RP13-644M16.3, RP11-231E6.3, ADAMTSL5, ARHGAP42P5, RP11-345P4.6, TPTE2P1, KB-1589B1.4, RP11-841C19.1, ADIPOQ, FMO9P, RP11-317B17.3, NLRP8, ZNF541, CTSLP1, FBXO24, XAGE1B, CTD-2666L21.2, TMEM52, CHST13, C11orf16, NXPE1, CTB-167G5.6,
TMEM185A, DDX55P1, HAVCR1, UBE2V1P2, RP11-6B6.3, TFAP4, SAMM50P1, COL9A1, FETUB, AC004019.10, ABRA, RP11-866E20.1, LGALS7, CA7, HPDL, TUBBP5, DCST1, PITX2, ETV4, RPL23AP30, RP11-1085N6.1, DFFB, PRDM14, EIF4EP3, ICAM4
